# Myxoid/round cell liposarcoma ORPHA:99967

Organism: Homo sapiens
Source: Enrichr library Orphanet Augmented 2021
Set type: genes associated with a disease
Resource: http://www.orphadata.org/

Genes (102):
- ACTMAP (actin maturation protease)
- ANP32B (acidic nuclear phosphoprotein 32 family member B)
- AP000347
- ARPC5L (actin related protein 2/3 complex subunit 5 like)
- ATXN2L (ataxin 2 like)
- ATXN7L2 (ataxin 7 like 2)
- BAX (BCL2 associated X, apoptosis regulator)
- BCL2L12 (BCL2 like 12)
- C1orf35 (chromosome 1 open reading frame 35)
- CCDC137 (coiled-coil domain containing 137)
- CCNK (cyclin K)
- CDK11A (cyclin dependent kinase 11A)
- CDK11B (cyclin dependent kinase 11B)
- CHERP (calcium homeostasis endoplasmic reticulum protein)
- CHTOP (chromatin target of PRMT1)
- CLASRP (CLK4 associating serine/arginine rich protein)
- CNOT3 (CCR4-NOT transcription complex subunit 3)
- CPSF4 (cleavage and polyadenylation specific factor 4)
- CPSF7 (cleavage and polyadenylation specific factor 7)
- CRTC2 (CREB regulated transcription coactivator 2)
- CSNK1D (casein kinase 1 delta)
- CTDNEP1 (CTD nuclear envelope phosphatase 1)
- DDIT3 (DNA damage inducible transcript 3)
- DDX39A (DExD-box helicase 39A)
- DTNBP1 (dystrobrevin binding protein 1)
- DUS3L (dihydrouridine synthase 3 like)
- DXO (decapping exoribonuclease)
- EIF1 (eukaryotic translation initiation factor 1)
- EMC9 (ER membrane protein complex subunit 9)
- FUS (FUS DNA/RNA binding protein)
- GAR1 (GAR1 ribonucleoprotein)
- HNRNPA2B1 (heterogeneous nuclear ribonucleoprotein A2/B1)
- HNRNPA3 (heterogeneous nuclear ribonucleoprotein A3)
- HNRNPD (heterogeneous nuclear ribonucleoprotein D)
- HNRNPH3 (heterogeneous nuclear ribonucleoprotein H3)
- HNRNPM (heterogeneous nuclear ribonucleoprotein M)
- HSPA5 (heat shock protein family A (Hsp70) member 5)
- JMJD6 (jumonji domain containing 6, arginine demethylase and lysine hydroxylase)
- KLHL17 (kelch like family member 17)
- KPTN (kaptin, actin binding protein)
- KRI1 (KRI1 homolog)
- LIN37 (lin-37 DREAM MuvB core complex component)
- LOC102724594 (U2 small nuclear RNA auxiliary factor 1 like 5)
- LSM7 (LSM7 homolog, U6 small nuclear RNA and mRNA degradation associated)
- LY6G5B (lymphocyte antigen 6 family member G5B)
- MAGOH (mago homolog, exon junction complex subunit)
- MARS1 (methionyl-tRNA synthetase 1)
- MBD6 (methyl-CpG binding domain protein 6)
- MED10 (mediator complex subunit 10)
- METTL1 (methyltransferase 1, tRNA methylguanosine)
- MSTO1 (misato mitochondrial distribution and morphology regulator 1)
- MSTO2P (misato family member 2, pseudogene)
- NAT9 (N-acetyltransferase 9)
- NXF1 (nuclear RNA export factor 1)
- NXT1 (nuclear transport factor 2 like export factor 1)
- P2RY11 (purinergic receptor P2Y11)
- PABPC1L (poly(A) binding protein cytoplasmic 1 like)
- PAM16 (presequence translocase associated motor 16)
- PCBP1 (poly(rC) binding protein 1)
- PCBP2 (poly(rC) binding protein 2)
- PDRG1 (p53 and DNA damage regulated 1)
- PFDN2 (prefoldin subunit 2)
- PIDD1 (p53-induced death domain protein 1)
- PIP4P1 (phosphatidylinositol-4,5-bisphosphate 4-phosphatase 1)
- POM121C (POM121 transmembrane nucleoporin C)
- PQBP1 (polyglutamine binding protein 1)
- PRKRIP1 (PRKR interacting protein 1)
- PRR14 (proline rich 14)
- PRR22 (proline rich 22)
- PSMC5 (proteasome 26S subunit, ATPase 5)
- RAD9A (RAD9 checkpoint clamp component A)
- RCE1 (Ras converting CAAX endopeptidase 1)
- REEP4 (receptor accessory protein 4)
- RELA (RELA proto-oncogene, NF-kB subunit)
- RPL28 (ribosomal protein L28)
- RPLP1 (ribosomal protein lateral stalk subunit P1)
- RPP21 (ribonuclease P subunit p21)
- RPS16 (ribosomal protein S16)
- SAFB (scaffold attachment factor B)
- SAP25 (Sin3A associated protein 25)
- SDR39U1 (short chain dehydrogenase/reductase family 39U member 1)
- SESN2 (sestrin 2)
- SETD1A (SET domain containing 1A, histone lysine methyltransferase)
- SF1 (splicing factor 1)
- SF3B4 (splicing factor 3b subunit 4)
- SIRT6 (sirtuin 6)
- SNRPA1 (small nuclear ribonucleoprotein polypeptide A')
- SP2 (Sp2 transcription factor)
- SRRT (serrate, RNA effector molecule)
- SYCE2 (synaptonemal complex central element protein 2)
- SYVN1 (synoviolin 1)
- TAF15 (TATA-box binding protein associated factor 15)
- TAF1C (TATA-box binding protein associated factor, RNA polymerase I subunit C)
- TEPSIN (TEPSIN adaptor related protein complex 4 accessory protein)
- TMEM208 (transmembrane protein 208)
- TUT1 (terminal uridylyl transferase 1, U6 snRNA-specific)
- U2AF1 (U2 small nuclear RNA auxiliary factor 1)
- UBE2I (ubiquitin conjugating enzyme E2 I)
- USP36 (ubiquitin specific peptidase 36)
- YJEFN3 (YjeF N-terminal domain containing 3)
- YRDC (yrdC N6-threonylcarbamoyltransferase domain containing)
- ZNF212 (zinc finger protein 212)
